# KLF10 (KLF transcription factor 10)

Organism: Homo sapiens
Source: TransmiR v3, ChIP-seq

Level 1: binding at a predicted promoter (126):
hsa-let-7a-1 hsa-let-7d hsa-let-7f-1 hsa-mir-10394 hsa-mir-10395 hsa-mir-10396a hsa-mir-10398 hsa-mir-10400 hsa-mir-106b hsa-mir-107 hsa-mir-11401 hsa-mir-1180 hsa-mir-1183 hsa-mir-12119 hsa-mir-12122 hsa-mir-12126 hsa-mir-12128 hsa-mir-12133 hsa-mir-12136 hsa-mir-1226 hsa-mir-1227 hsa-mir-1234 hsa-mir-1244-1 hsa-mir-1271 hsa-mir-128-1
hsa-mir-1301 hsa-mir-1302-10 hsa-mir-1302-3 hsa-mir-146b hsa-mir-1538 hsa-mir-191 hsa-mir-197 hsa-mir-21 hsa-mir-23b hsa-mir-24-1 hsa-mir-25 hsa-mir-26b hsa-mir-27b hsa-mir-2861 hsa-mir-3124 hsa-mir-3134 hsa-mir-3137 hsa-mir-3139 hsa-mir-3155a hsa-mir-3178 hsa-mir-3183 hsa-mir-3188 hsa-mir-3202-1 hsa-mir-339 hsa-mir-33b
hsa-mir-3648-2 hsa-mir-3675 hsa-mir-3680-2 hsa-mir-3692 hsa-mir-3912 hsa-mir-3919 hsa-mir-3928 hsa-mir-3940 hsa-mir-3960 hsa-mir-425 hsa-mir-4433b hsa-mir-4503 hsa-mir-4516 hsa-mir-4519 hsa-mir-4520-2 hsa-mir-4522 hsa-mir-4530 hsa-mir-4638 hsa-mir-4642 hsa-mir-4660 hsa-mir-4674 hsa-mir-4678 hsa-mir-4690 hsa-mir-4697 hsa-mir-4706
hsa-mir-4726 hsa-mir-4728 hsa-mir-4734 hsa-mir-4746 hsa-mir-4754 hsa-mir-4784 hsa-mir-4785 hsa-mir-5004 hsa-mir-5087 hsa-mir-5093 hsa-mir-5187 hsa-mir-5194 hsa-mir-548f-3 hsa-mir-548s hsa-mir-563 hsa-mir-564 hsa-mir-5684 hsa-mir-5692c-2 hsa-mir-5706 hsa-mir-5787 hsa-mir-606 hsa-mir-6073 hsa-mir-608 hsa-mir-6081 hsa-mir-626
hsa-mir-6505 hsa-mir-6513 hsa-mir-6515 hsa-mir-658 hsa-mir-663a hsa-mir-671 hsa-mir-6736 hsa-mir-6744 hsa-mir-6755 hsa-mir-6764 hsa-mir-6773 hsa-mir-6775 hsa-mir-6777 hsa-mir-6779 hsa-mir-6789 hsa-mir-6796 hsa-mir-6810 hsa-mir-6842 hsa-mir-6859-2 hsa-mir-6880 hsa-mir-6883 hsa-mir-7-1 hsa-mir-8072 hsa-mir-8075 hsa-mir-9-1
hsa-mir-93

Level 2: binding at a promoter supported by high-throughput data (292):
hsa-mir-101-2, hsa-mir-103a-1, hsa-mir-103a-2, hsa-mir-1181, hsa-mir-1236, hsa-mir-1255b-2, hsa-mir-1278, hsa-mir-1285-1, hsa-mir-1288, hsa-mir-1289-1, hsa-mir-1290, hsa-mir-1292, hsa-mir-1303, hsa-mir-1306, hsa-mir-1307, hsa-mir-1322, hsa-mir-148a, hsa-mir-1539, hsa-mir-17, hsa-mir-182, hsa-mir-183, hsa-mir-18a, hsa-mir-1913, hsa-mir-1914, hsa-mir-1915,
hsa-mir-19a, hsa-mir-19b-1, hsa-mir-20a, hsa-mir-2116, hsa-mir-22, hsa-mir-2278, hsa-mir-2467, hsa-mir-26a-2, hsa-mir-301a, hsa-mir-30a, hsa-mir-30b, hsa-mir-30c-1, hsa-mir-30c-2, hsa-mir-30d, hsa-mir-30e, hsa-mir-3115, hsa-mir-3121, hsa-mir-3130-2, hsa-mir-3132, hsa-mir-3140, hsa-mir-3146, hsa-mir-3150a, hsa-mir-3157, hsa-mir-3158-1, hsa-mir-3160-1,
hsa-mir-3162, hsa-mir-3163, hsa-mir-3165, hsa-mir-3176, hsa-mir-3177, hsa-mir-3181, hsa-mir-3192, hsa-mir-3199-2, hsa-mir-32, hsa-mir-320a, hsa-mir-320b-2, hsa-mir-324, hsa-mir-330, hsa-mir-33a, hsa-mir-345, hsa-mir-3607, hsa-mir-361, hsa-mir-3611, hsa-mir-3615, hsa-mir-3618, hsa-mir-3651, hsa-mir-3652, hsa-mir-3653, hsa-mir-3654, hsa-mir-3655,
hsa-mir-3656, hsa-mir-3659, hsa-mir-3662, hsa-mir-3677, hsa-mir-3680-1, hsa-mir-3691, hsa-mir-375, hsa-mir-378d-2, hsa-mir-3909, hsa-mir-3917, hsa-mir-3926-1, hsa-mir-3939, hsa-mir-3941, hsa-mir-4295, hsa-mir-4308, hsa-mir-4326, hsa-mir-4434, hsa-mir-4438, hsa-mir-4440, hsa-mir-4441, hsa-mir-4448, hsa-mir-4449, hsa-mir-4453, hsa-mir-4458, hsa-mir-4467,
hsa-mir-4485, hsa-mir-4504, hsa-mir-4506, hsa-mir-4511, hsa-mir-4512, hsa-mir-4517, hsa-mir-454, hsa-mir-4644, hsa-mir-4646, hsa-mir-4648, hsa-mir-4657, hsa-mir-4658, hsa-mir-4663, hsa-mir-4664, hsa-mir-4673, hsa-mir-4677, hsa-mir-4681, hsa-mir-4695, hsa-mir-4709, hsa-mir-4720, hsa-mir-4721, hsa-mir-4723, hsa-mir-4727, hsa-mir-4729, hsa-mir-4730,
hsa-mir-4738, hsa-mir-4742, hsa-mir-4743, hsa-mir-4744, hsa-mir-4745, hsa-mir-4748, hsa-mir-4749, hsa-mir-4750, hsa-mir-4753, hsa-mir-4762, hsa-mir-4765, hsa-mir-4771-2, hsa-mir-4779, hsa-mir-4781, hsa-mir-4782, hsa-mir-4786, hsa-mir-484, hsa-mir-499a, hsa-mir-5001, hsa-mir-5006, hsa-mir-5009, hsa-mir-505, hsa-mir-5088, hsa-mir-5089, hsa-mir-5090,
hsa-mir-5091, hsa-mir-5094, hsa-mir-544b, hsa-mir-548al, hsa-mir-548ar, hsa-mir-548aw, hsa-mir-548bb, hsa-mir-548d-1, hsa-mir-548e, hsa-mir-548h-3, hsa-mir-548j, hsa-mir-548k, hsa-mir-548o-2, hsa-mir-554, hsa-mir-558, hsa-mir-5582, hsa-mir-5584, hsa-mir-5587, hsa-mir-562, hsa-mir-5697, hsa-mir-579, hsa-mir-580, hsa-mir-588, hsa-mir-589, hsa-mir-593,
hsa-mir-597, hsa-mir-598, hsa-mir-601, hsa-mir-611, hsa-mir-612, hsa-mir-6125, hsa-mir-6133, hsa-mir-616, hsa-mir-628, hsa-mir-630, hsa-mir-632, hsa-mir-635, hsa-mir-636, hsa-mir-637, hsa-mir-638, hsa-mir-644a, hsa-mir-647, hsa-mir-6501, hsa-mir-6506, hsa-mir-6512, hsa-mir-6516, hsa-mir-659, hsa-mir-664b, hsa-mir-6719, hsa-mir-6727,
hsa-mir-6728, hsa-mir-6729, hsa-mir-6734, hsa-mir-6735, hsa-mir-6743, hsa-mir-6747, hsa-mir-6748, hsa-mir-6749, hsa-mir-6750, hsa-mir-6751, hsa-mir-6752, hsa-mir-6758, hsa-mir-6759, hsa-mir-6761, hsa-mir-6766, hsa-mir-6767, hsa-mir-6768, hsa-mir-6769a, hsa-mir-6776, hsa-mir-6778, hsa-mir-6780a, hsa-mir-6781, hsa-mir-6783, hsa-mir-6785, hsa-mir-6786,
hsa-mir-6791, hsa-mir-6793, hsa-mir-6797, hsa-mir-6798, hsa-mir-6799, hsa-mir-6800, hsa-mir-6801, hsa-mir-6802, hsa-mir-6803, hsa-mir-6804, hsa-mir-6805, hsa-mir-6806, hsa-mir-6812, hsa-mir-6816, hsa-mir-6827, hsa-mir-6831, hsa-mir-6832, hsa-mir-6834, hsa-mir-6836, hsa-mir-6837, hsa-mir-6843, hsa-mir-6844, hsa-mir-6847, hsa-mir-6848, hsa-mir-6849,
hsa-mir-6850, hsa-mir-6851, hsa-mir-6852, hsa-mir-6853, hsa-mir-6855, hsa-mir-6856, hsa-mir-6859-3, hsa-mir-6862-1, hsa-mir-6862-2, hsa-mir-6866, hsa-mir-6868, hsa-mir-6869, hsa-mir-6873, hsa-mir-6875, hsa-mir-6877, hsa-mir-6878, hsa-mir-6884, hsa-mir-6888, hsa-mir-6889, hsa-mir-7108, hsa-mir-7109, hsa-mir-7110, hsa-mir-7111, hsa-mir-7150, hsa-mir-744,
hsa-mir-761, hsa-mir-762, hsa-mir-769, hsa-mir-7703, hsa-mir-7705, hsa-mir-7974, hsa-mir-8077, hsa-mir-877, hsa-mir-922, hsa-mir-92a-1, hsa-mir-933, hsa-mir-937, hsa-mir-939, hsa-mir-940, hsa-mir-943, hsa-mir-95, hsa-mir-96
